Fraser syndrome
Mus musculus, Alliance of Genome Resources disease annotations

A syndrome characterized by cryptophthalmos, syndactyly, ambiguous genitalia, laryngeal and genitourinary malformations, oral clefting, and mental retardation that has material basis in homozygous or compound heterozygous mutation in the FRAS1 gene on chromosome 4q21, the FREM2 gene on chromosome 13q13, or the GRIP1 gene on chromosome 12q14.

Identifier: DOID:0090001
Synonyms: cryptophthalmos-syndactyly syndrome; cryptophthalmos with other malformations
Parent terms: is a autosomal recessive disease; is a cryptophthalmia; is a syndactyly; is a syndrome; is a Urogenital Abnormalities; is a Multiple Abnormalities; is a Respiratory System Abnormalities
Child terms with annotated genes: Fraser syndrome 1 (1); Fraser syndrome 3 (1); Fraser syndrome 2 (1)
Evidence codes: TAS traceable author statement

Associated genes (4):
- Fras1 (Fraser extracellular matrix complex subunit 1): implicated, TAS (Fras1<tm1Chpk>) PMID:12766770; TAS (Fras1<bl>) PMID:12766769; TAS (Fras1<bfb>) PMID:24143185; 2 more
- Frem1 (Fras1 related extracellular matrix protein 1): implicated, TAS (Frem1<tm1Ksek>) PMID:16880404; TAS (Frem1<bfd>) PMID:15345741; TAS (Frem1<bat>) PMID:15345741; 1 more
- Frem2 (Fras1 related extracellular matrix protein 2): implicated, TAS (Frem2<my-Ucl>) PMID:15838507; TAS PMID:15838507; TAS (Frem2<ne>); 2 more
- Grip1 (glutamate receptor interacting protein 1): implicated, TAS (Grip1<eb>) PMID:16880404; TAS (Grip1<tm1Rha>) PMID:14730302

Shown not to apply (1):
- Frem3 (Fras1 related extracellular matrix protein 3): not implicated, TAS (Frem3<em1Osb>) PMID:31554749
